# NONMMUG015075

Organism: Mus musculus
Source: miEAA, NPInter precursor

microRNAs (4):
mmu-mir-494, mmu-mir-223, mmu-mir-34a, mmu-mir-208b
